# regulation of ERBB signaling pathway

Organism: Homo sapiens
Source: miEAA, miRPathDB GO Biological process mature

microRNAs (13):
hsa-miR-200a-3p, hsa-miR-27a-5p, hsa-miR-376a-2-5p, hsa-miR-155-5p, hsa-miR-34a-5p, hsa-miR-133b, hsa-miR-451a, hsa-miR-200b-3p, hsa-miR-376c-3p, hsa-miR-3193, hsa-miR-21-5p, hsa-miR-133a-3p, hsa-miR-132-3p
